Organism: Homo sapiens
Source: MSigDB 2026.2.Hs, GO biological process

Members (56):
- BMX (BMX non-receptor tyrosine kinase)
- CDIPT (CDP-diacylglycerol--inositol 3-phosphatidyltransferase)
- CDS1 (CDP-diacylglycerol synthase 1)
- DGKE (diacylglycerol kinase epsilon)
- FIG4 (FIG4 phosphoinositide 5-phosphatase)
- HTR2A (5-hydroxytryptamine receptor 2A)
- HTR2B (5-hydroxytryptamine receptor 2B)
- HTR2C (5-hydroxytryptamine receptor 2C)
- IMPA1 (inositol monophosphatase 1)
- INPP4A (inositol polyphosphate-4-phosphatase type I A)
- INPP4B (inositol polyphosphate-4-phosphatase type II B)
- INPP5D (inositol polyphosphate-5-phosphatase D)
- INPP5E (inositol polyphosphate-5-phosphatase E)
- INPP5F (inositol polyphosphate-5-phosphatase F)
- INPP5J (inositol polyphosphate-5-phosphatase J)
- INPP5K (inositol polyphosphate-5-phosphatase K)
- INPPL1 (inositol polyphosphate phosphatase like 1)
- MBOAT7 (membrane bound acylglycerophosphatidylinositol O-acyltransferase MBOAT7)
- MTM1 (myotubularin 1)
- MTMR1 (myotubularin related protein 1)
- MTMR12 (myotubularin related protein 12)
- MTMR14 (myotubularin related protein 14)
- MTMR2 (myotubularin related protein 2)
- MTMR3 (myotubularin related protein 3)
- MTMR4 (myotubularin related protein 4)
- MTMR6 (myotubularin related protein 6)
- MTMR7 (myotubularin related protein 7)
- MTMR9 (myotubularin related protein 9)
- OCRL (OCRL inositol polyphosphate-5-phosphatase)
- PDGFA (platelet derived growth factor subunit A)
- PDGFB (platelet derived growth factor subunit B)
- PI4K2A (phosphatidylinositol 4-kinase type 2 alpha)
- PI4K2B (phosphatidylinositol 4-kinase type 2 beta)
- PI4KA (phosphatidylinositol 4-kinase alpha)
- PI4KB (phosphatidylinositol 4-kinase beta)
- PIK3C2A (phosphatidylinositol-4-phosphate 3-kinase catalytic subunit type 2 alpha)
- PIKFYVE (phosphoinositide kinase, FYVE-type zinc finger containing)
- PIP5K1A (phosphatidylinositol-4-phosphate 5-kinase type 1 alpha)
- PIP5K1B (phosphatidylinositol-4-phosphate 5-kinase type 1 beta)
- PIP5K1C (phosphatidylinositol-4-phosphate 5-kinase type 1 gamma)
- PITPNM1 (phosphatidylinositol transfer protein membrane associated 1)
- PITPNM2 (phosphatidylinositol transfer protein membrane associated 2)
- PITPNM3 (PITPNM family member 3)
- PLCG2 (phospholipase C gamma 2)
- PLEKHA1 (pleckstrin homology domain containing A1)
- PLEKHA3 (pleckstrin homology domain containing A3)
- PLEKHA4 (pleckstrin homology domain containing A4)
- PLEKHA8 (pleckstrin homology domain containing A8)
- PTEN (phosphatase and tensin homolog)
- RUFY1 (RUN and FYVE domain containing 1)
- SACM1L (SAC1 like phosphatidylinositide phosphatase)
- SBF1 (SET binding factor 1)
- SYNJ1 (synaptojanin 1)
- SYNJ2 (synaptojanin 2)
- TPTE2 (transmembrane phosphoinositide 3-phosphatase and tensin homolog 2)
- VAC14 (VAC14 component of PIKFYVE complex)

Gene list: GOBP_PHOSPHATIDYLINOSITOL_BIOSYNTHETIC_PROCESS
phosphatidylinositol biosynthetic process
Exact source: GO:0006661
